Clonus
Homo sapiens, DisGeNET, all sources

UMLS: C0009024
Class: Sign or Symptom

Score 0.1 to 0.3 (59):
- ABCB7 (ATP binding cassette subfamily B member 7)
- AMPD2 (adenosine monophosphate deaminase 2)
- KIF1A (kinesin family member 1A)
- CAV1 (caveolin 1)
- IGHMBP2 (immunoglobulin mu DNA binding protein 2)
- MT-CO1 (mitochondrially encoded cytochrome c oxidase I)
- MT-CO2 (mitochondrially encoded cytochrome c oxidase II)
- MT-CO3 (mitochondrially encoded cytochrome c oxidase III)
- MT-ND1 (mitochondrially encoded NADH dehydrogenase 1)
- MT-ND4 (mitochondrially encoded NADH dehydrogenase 4)
- MT-ND5 (mitochondrially encoded NADH dehydrogenase 5)
- MT-ND6 (mitochondrially encoded NADH dehydrogenase 6)
- MT-TF (mitochondrially encoded tRNA phenylalanine)
- MT-TH (mitochondrially encoded tRNA histidine)
- MT-TL1 (mitochondrially encoded tRNA leucine 1 (UUA/G))
- MT-TQ (mitochondrially encoded tRNA glutamine)
- MT-TS1 (mitochondrially encoded tRNA serine 1 (UCN))
- MT-TS2 (mitochondrially encoded tRNA serine 2 (AGU/C))
- MT-TW (mitochondrially encoded tRNA tryptophan)
- NDP (norrin cystine knot growth factor NDP)
- OCRL (OCRL inositol polyphosphate-5-phosphatase)
- PC (pyruvate carboxylase)
- PRPS1 (phosphoribosyl pyrophosphate synthetase 1)
- PTS (6-pyruvoyltetrahydropterin synthase)
- RTN2 (reticulon 2)
- SLC6A9 (solute carrier family 6 member 9)
- SLC16A2 (solute carrier family 16 member 2)
- USP8 (ubiquitin specific peptidase 8)
- SLC33A1 (solute carrier family 33 member 1)
- MED17 (mediator complex subunit 17)
- WASHC5 (WASH complex subunit 5)
- SLC25A15 (solute carrier family 25 member 15)
- POMT1 (protein O-mannosyltransferase 1)
- ERLIN1 (ER lipid raft associated 1)
- KIF1C (kinesin family member 1C)
- PLPBP (pyridoxal phosphate binding protein)
- TRAK1 (trafficking kinesin protein 1)
- CCT5 (chaperonin containing TCP1 subunit 5)
- ZFYVE26 (zinc finger FYVE-type containing 26)
- OSTM1 (osteoclastogenesis associated transmembrane protein 1)
- GMPPB (GDP-mannose pyrophosphorylase B)
- POMT2 (protein O-mannosyltransferase 2)
- SEPSECS (Sep (O-phosphoserine) tRNA:Sec (selenocysteine) tRNA synthase)
- PIGP (phosphatidylinositol glycan anchor biosynthesis class P)
- HIKESHI (heat shock protein nuclear import factor hikeshi)
- UFC1 (ubiquitin-fold modifier conjugating enzyme 1)
- POMGNT1 (protein O-linked mannose N-acetylglucosaminyltransferase 1 (beta 1,2-))
- KCNT1 (potassium sodium-activated channel subfamily T member 1)
- PRUNE1 (prune exopolyphosphatase 1)
- IFIH1 (interferon induced with helicase C domain 1)
- FKRP (fukutin related protein)
- TSEN2 (tRNA splicing endonuclease subunit 2)
- POMK (protein O-mannose kinase)
- MTRFR (mitochondrial translation release factor in rescue)
- TIMM50 (translocase of inner mitochondrial membrane 50)
- NIPA1 (NIPA magnesium transporter 1)
- TANGO2 (transport and golgi organization 2 homolog)
- VPS37A (VPS37A subunit of ESCRT-I)
- BRAT1 (BRCA1 associated ATM activator 1)

Score below 0.1, mostly text-mined (1):
- GAD2 (glutamate decarboxylase 2)
